Relations of Homo sapiens PHF12 in MSigDB transcription factor motif sets, through Pathway Commons

PHF12 has its expression controlled by AR; E2F1; EGR1; EGR2; EGR3; FOXF2; GABPA; GABPB2; GATA1; GTF2A1; GTF2A2; GTF3A; HIF1A; HMX1; ITGAL; KLF12; LEF1; MAF; MAZ; MEIS1; NRF1; PAX4; POU2F1; PPARA; RUNX2.
PHF12 has its expression controlled by RXRB; SMAD1; SMAD4; SP1; SPZ1; SRF; STAT6; TEAD1; TLX2; VDR; YY1; ZBTB14; ZEB1; ZIC1; ZIC2; ZIC3.